Organism: Homo sapiens
Source: MSigDB 2026.2.Hs, Human Phenotype Ontology

Members (10):
- F10 (coagulation factor X)
- F13A1 (coagulation factor XIII A chain)
- F13B (coagulation factor XIII B chain)
- F2 (coagulation factor II, thrombin)
- FGA (fibrinogen alpha chain)
- FGB (fibrinogen beta chain)
- FGG (fibrinogen gamma chain)
- GGCX (gamma-glutamyl carboxylase)
- SERPINF2 (serpin family F member 2)
- VKORC1 (vitamin K epoxide reductase complex subunit 1)

Gene set: HP_ABNORMAL_UMBILICAL_STUMP_BLEEDING
Abnormal umbilical stump bleeding. Abnormal bleeding of the umbilical stump following separation of the cord at approximately 7-10 days after birth. [https://orcid.org/0000-0003-2945-4463]
Exact source: HP:0011884
